Organism: Sus scrofa
Source: Gene Ontology annotations
Aspect: biological process
Evidence codes: IEA electronic annotation

Genes annotated directly (1):
- GDF1 (growth differentiation factor 1): involved in, IEA

GO term: cellular response to mycotoxin
Any process that results in a change in state or activity of a cell (in terms of movement, secretion, enzyme production, gene expression, etc.) as a result of a mycotoxin stimulus. A mycotoxin is a toxic chemical substance produced by fungi.
Identifier: GO:0036146
Parent terms: is a response to mycotoxin; is a cellular response to toxic substance
